MP_ABNORMAL_HYOID_BONE_GREATER_HORN_MORPHOLOGY
Mus musculus, MSigDB 2026.2.Mm, Mammalian Phenotype Ontology

any structural anomaly of the larger and more lateral of the paired processes on either side of the hyoid bone

Exact source: MP:0009913

Members (7):
Mafb, Ssr2, Hoxa3, Dlx5, Six1, Pax9, Zic3
